Organism: Mus musculus
Source: Mouse Genome Informatics, Mammalian Phenotype annotations of single-gene genotypes

Genes whose perturbation gives this phenotype (4):
- Pdpk1 (3-phosphoinositide dependent protein kinase 1): Pdpk1<tm1.2Mlw>/Pdpk1<tm1.2Mlw> PMID:12110585; Pdpk1<tm1Ejm>/Pdpk1<tm1Ejm> PMID:15116068
- Vps54 (VPS54 GARP complex subunit): Vps54<Gt(RRI497)Byg>/Vps54<Gt(RRI497)Byg> PMID:16244655
- Chtop (chromatin target of PRMT1): Chtop<tm1a(EUCOMM)Wtsi>/Chtop<tm1a(EUCOMM)Wtsi>
- Pax3 (paired box 3): Pax3<tm1Buck>/Pax3<Sp> PMID:14665670; Pax3<tm3(Pax7)Buck>/Pax3<tm3(Pax7)Buck> PMID:15132998; Pax3<tm6(Pax8)Buck>/Pax3<tm6(Pax8)Buck> PMID:21512107

Phenotype: absent dorsal root ganglion
absence of the groups of sensory nerve cell bodies located on the dorsal spinal roots within the vertebral column
Identifier: MP:0008460
Synonyms: absent dorsal root ganglia; absent DRGs
Parent terms: is a abnormal dorsal root ganglion morphology
